# decreased duration of heterochromatin maintenance involved in chromatin silencing at centromere outer repeat

Organism: Schizosaccharomyces pombe
Source: PomBase single-locus phenotype annotations

A cellular process phenotype observed in the vegetative growth phase of the life cycle in which the duration of heterochromatin maintenance is shorter than normal in the context of chromatin silencing at centromere outer repeat regions.

Genes whose perturbation gives this phenotype (1):
- hsp104 (heat shock protein Hsp104): hsp104delta (deletion, reporter gene assay) PMID:25543137

Identifier: FYPO:0004809
Synonyms: decreased duration of heterochromatin maintenance involved in chromatin silencing at centromere otr; decreased duration of heterochromatin maintenance involved in chromatin silencing at centromere outer repeat during vegetative growth; decreased duration of heterochromatin maintenance involved in chromatin silencing at centromere outer repeat region; reduced duration of heterochromatin maintenance involved in chromatin silencing at centromere outer repeat
Parent terms: is a decreased duration of heterochromatin maintenance
